Organism: Bos taurus
Source: Gene Ontology annotations
Aspect: molecular function
Evidence codes: IEA electronic annotation

Genes annotated directly (1):
- KAT5 (lysine acetyltransferase 5): enables, IEA

Further genes annotated to more specific terms (1):
EP300

GO term: peptide crotonyltransferase activity
Catalysis of the reaction: crotonyl-CoA + lysine in peptide = CoA + N-crotonyl-lysine-peptide.
Identifier: GO:0140064
Parent terms: is a acyltransferase activity, transferring groups other than amino-acyl groups
Child terms with annotated genes: histone crotonyltransferase activity (1)
